Organism: Homo sapiens
Source: KEA3, prePPI library
Content: binding partners predicted by PrePPI

Interacting proteins (200):
MAPK12 CDK2 ATM MAPK1 MAPK8IP3 NEK9 NEK5 GRK2 RIPK1 DAPK3 CAMK2A EIF2AK2 STK40 CAMK2D MAP2K7 STK11 MAP3K1 MARK3 CDK6 GRK5 EFCAB6 CCND1 NEK8 LMTK3 TSSK3
AKT1 WNK3 CCNC EP300 ALK MAP3K4 TRIB3 PRKCZ JAK1 CCNF TRIM28 CCND2 MAK MAP3K3 CDC37 RPS6KB1 FANK1 PRKACB PRKAA2 PIK3R3 DAPK2 MAP3K7 PRKCQ CDK9 ERN2
STKLD1 MAP3K10 CSNK1A1L MAPK6 USP5 TGFBR1 NOTCH1 ITK PKN2 IBTK MAPK3 PAK3 PRKACA PAK1 HSP90AB1 LRRK2 LATS1 CCND3 PRKAR2B MAPKAPK2 STK31 MAP4K1 NEK10 SRC PLK3
HERC2 PRKD3 MAP3K5 PRKAR2A RET MAST3 CSNK2A3 CDKL2 DZANK1 BRCA1 NEK4 ABL2 MYO3A GSK3B PKN3 STK4 MAP3K13 TEC FYN RPS6KA5 PLS3 CDK13 MAPKAPK5 RPS6KA1 STAT1
AURKA ULK2 CCNT1 PRKX DYRK1A CHUK MAPK8 BMPR1B PKN1 NEK2 MAP3K21 MAP3K11 MAST2 BAG2 PIK3R4 CSNK2A1 CDK5R1 RPS6KA6 MAPK15 CDK1 MAP3K8 MAST4 TSSK2 CHEK1 CCNA2
TSSK1B RPS6KA4 PHKG2 EGFR GSK3A PTK6 PAK4 STK3 PLK1 DAPK1 CDKL3 GRK7 CAMK1 IRAK1 PHKG1 ULK4 CCNE1 PRKCB NEK1 BRAF PRKAA1 CDK4 PRKCD PRKCE HSP90AA1
ROCK1 GLYCTK ANKEF1 USP15 CLK3 CAMKK1 GRK4 RAF1 MARK2 NUAK2 TBCK CAMKK2 MAST1 CCNP CDKL4 PKM PRKD1 FGFR2 MKNK2 CCNB1 LIMK1 CSNK1A1 PRKCI CSNK1E STK25
PDPK1 STK36 ILK TAOK1 DYRK1B YWHAE CSNK2A2 NEK3 JAK3 MAP3K19 MOK STK32A PRKCA MAP3K20 APP MAP2K3 JAK2 PSKH1 CIT AKT2 PRKAR1B PLK4 SRPK2 KALRN BMX

Kinase: STK33 (serine/threonine kinase 33)
